Organism: Homo sapiens
Source: Harmonizome dataset PFOCR Pathway Figure Associations 2023
Set type: pathway

Genes (11):
- BAD (BCL2 associated agonist of cell death)
- BAX (BCL2 associated X, apoptosis regulator)
- BID (BH3 interacting domain death agonist)
- CDK5 (cyclin dependent kinase 5)
- GAP43 (growth associated protein 43)
- MAP2 (microtubule associated protein 2)
- MBP (myelin basic protein)
- MEF2D (myocyte enhancer factor 2D)
- SP3 (Sp3 transcription factor)
- SP4 (Sp4 transcription factor)
- TH (tyrosine hydroxylase)

Set: PMC2726710__F2
Intracellular signaling consequences of calpain-mediated substrate cleavage (Pathway Figure Optical Character Recognition, )
Study: PMC2726710
Link: https://pfocr.wikipathways.org/figures/PMC2726710__F2.html
